abnormal liquid preference
Mus musculus, Mouse Genome Informatics, Mammalian Phenotype annotations of single-gene genotypes

the desire to drink more or less fluids than average, or to drink unusual fluids

Identifier: MP:0001423
Parent terms: is a abnormal drinking behavior
Child terms with annotated genes: alcohol preference (13); dipsosis (1); alcohol aversion (7); abnormal sucrose solution preference (3)

Genes whose perturbation gives this phenotype (9):
- tmgc7: tmgc7/tmgc7
- Pou2f3 (POU domain, class 2, transcription factor 3): Pou2f3<tm1Abek>/Pou2f3<tm1Abek> PMID:21572433
- Nos1 (nitric oxide synthase 1, neuronal): Nos1<tm1Plh>/Nos1<tm1Plh> PMID:12351742
- Acads (acyl-Coenzyme A dehydrogenase, short chain): Acads<del-J>/Acads<del-J> PMID:14592933
- Slc18a2 (solute carrier family 18 (vesicular monoamine), member 2): Slc18a2<tm1Mca>/Slc18a2<+> PMID:17898223; Slc18a2<tm1Mca>/Slc18a2<+> PMID:17307644
- Itpr3 (inositol 1,4,5-triphosphate receptor 3): Itpr3<tf>/Itpr3<tf> PMID:23859941; Itpr3<tm1(NCOM)Mfgc>/Itpr3<tm1(NCOM)Mfgc> PMID:23859941
- Adora2a (adenosine A2a receptor): Adora2a<tm1Map>/Adora2a<tm1Map> PMID:16129427
- Disc1 (disrupted in schizophrenia 1): Disc1<Rgsc1393>/Disc1<Rgsc1393> PMID:17481393
- cri (cribriform degeneration): cri/cri

Further genes annotated to more specific terms (23):
Crhr1, Ccl3, Slc6a1, tmgc50, Drd2, Slitrk2, Unc79, Faah, Iglon5, tmgc55, Setd1a, Prkcg, Gabrb1, Gpr26, Npy2r, Slc29a1, Eps8, Ccr2, Ccl2, Trpv1, Mpdz, Cacna1b, tmgc49
